Organism: Homo sapiens
Source: LncTarD

Positively regulated targets (1):
- IRF1 (interferon regulatory factor 1): Oesophageal squamous cell carcinoma, immunotherapies(+);cell growth(+); PMID 31173852

Targets, other relation (2):
- DHX9 (DExH-box helicase 9): Oesophageal squamous cell carcinoma, interact with protein, immunotherapies(+);cell growth(+); PMID 31173852
- ILF3 (interleukin enhancer binding factor 3): Oesophageal squamous cell carcinoma, interact with protein, immunotherapies(+);cell growth(+); PMID 31173852

Regulator (lncRNA or gene): IRF1-AS
